# Noonan syndrome with multiple lentigines 2

Organism: Rattus norvegicus
Source: Alliance of Genome Resources disease annotations
Evidence codes: IEA electronic annotation

A Noonan syndrome with multiple lentigines that has material basis in heterozygous mutation in the RAF1 gene on chromosome 3p25.

Associated genes (1):
- Raf1 (Raf-1 proto-oncogene, serine/threonine kinase): implicated via orthology, IEA based on RAF1 (Hsa)

Identifier: DOID:0080549
Synonyms: LEOPARD syndrome 2; LPRD2
Parent terms: is a Noonan syndrome with multiple lentigines
